sperm flagellum assembly (GO:0120316)
Homo sapiens, miEAA, GO Annotations indirect mature

microRNAs (14):
hsa-let-7b-5p, hsa-let-7e-5p, hsa-miR-124-3p, hsa-miR-183-3p, hsa-miR-218-5p, hsa-miR-22-3p, hsa-miR-335-5p, hsa-miR-4280, hsa-miR-4302, hsa-miR-4452, hsa-miR-4635, hsa-miR-4697-3p, hsa-miR-6733-3p, hsa-miR-99b-3p
